Organism: Homo sapiens
Source: Alliance of Genome Resources disease annotations
Evidence codes: IAGP association of genotype and phenotype; IEA electronic annotation

Associated genes (3):
- VEGFC (vascular endothelial growth factor C): implicated via orthology, IEA based on Vegfc (Mmu)
- FLT4 (fms related receptor tyrosine kinase 4): implicated via orthology, IEA based on Flt4 (Mmu)
- KIF11 (kinesin family member 11): implicated via orthology, IEA based on kif11 (Dre)

Associated genes: implicated, IAGP (8):
ANGPT2 CALCRL CELSR1 ERG MDFIC PIEZO1 THSD1 TIE1

Further genes annotated to more specific terms (2):
- GJC2 (gap junction protein gamma 2)
- EPHB4 (EPH receptor B4)

Disease: hereditary lymphedema
A lymphedema commonly located in legs, caused_by congenital abnormalities in the lymphatic system.
Identifier: DOID:0050580
Synonyms: congenital familial lymphedema; congenital hereditary lymphedema; congenital hereditary lymphedemas; hereditary lymphedemas; PCL; primary congenital lymphedema
Parent terms: is a lymphedema; is a genetic disease
Child terms with annotated genes: hereditary lymphedema IC (1); hereditary lymphedema ID (1); hereditary lymphedema IA (1); central conducting lymphatic anomaly (2)
